# Pericytes

Organism: Mus musculus
Source: PanglaoDB
Organ: Vasculature
Germ layer: Mesoderm

Canonical markers (39):
- Abcc9 (ATP-binding cassette, sub-family C member 9)
- Acta2 (actin alpha 2, smooth muscle, aorta)
- Alpl (alkaline phosphatase, liver/bone/kidney)
- Angpt1 (angiopoietin 1)
- Angpt2 (angiopoietin 2)
- Anpep (alanyl aminopeptidase, membrane)
- Aoc3 (amine oxidase, copper containing 3)
- Atp13a5 (ATPase type 13A5)
- Ccn2 (cellular communication network factor 2)
- Cd248 (CD248 antigen, endosialin)
- Cog7 (component of oligomeric golgi complex 7)
- Col1a1 (collagen, type I, alpha 1)
- Colec11 (collectin sub-family member 11)
- Cspg4 (chondroitin sulfate proteoglycan 4)
- Des (desmin)
- Dlk1 (delta like non-canonical Notch ligand 1)
- Gnb4 (guanine nucleotide binding protein (G protein), beta 4)
- Heyl (hairy/enhancer-of-split related with YRPW motif-like)
- Higd1b (HIG1 domain family, member 1B)
- Ifitm1 (interferon induced transmembrane protein 1)
- Inpp4b (inositol polyphosphate-4-phosphatase, type II)
- Kcnj8 (potassium inwardly-rectifying channel, subfamily J, member 8)
- Mcam (melanoma cell adhesion molecule)
- Mfge8 (milk fat globule EGF and factor V/VIII domain containing)
- Msx1 (msh homeobox 1)
- Myo1b (myosin IB)
- Notch3 (notch 3)
- Nt5e (5' nucleotidase, ecto)
- P2ry14 (purinergic receptor P2Y, G-protein coupled, 14)
- Pdgfrb (platelet derived growth factor receptor, beta polypeptide)
- Pecam1 (platelet/endothelial cell adhesion molecule 1)
- Pth1r (parathyroid hormone 1 receptor)
- Rgs5 (regulator of G-protein signaling 5)
- Steap4 (STEAP family member 4)
- Tbx18 (T-box18)
- Tek (TEK receptor tyrosine kinase)
- Vim (vimentin)
- Vtn (vitronectin)
- Zic1 (zinc finger protein of the cerebellum 1)

Other markers (25):
Adm, Ang2, Aspn, Cox4i2, Coxfa4l2, Cygb, Ecm1, Emid1, Fabp4, Foxc1, Gli1, Gpihbp1, Hsd11b1, Icam1, LHFP, Mxra8, Nr1h3, Pde5a, Pdzd2, Postn, Rarres2, Rem1, Serping1, Slc38a11, Vegfa
